Gene set: DPF2 human tf ARCHS4 coexpression
Species: Homo sapiens
Database: Enrichr library ARCHS4 TFs Coexp
Set type: genes whose expression correlates most with the named gene across public RNA-seq samples
Resource: http://amp.pharm.mssm.edu/archs4

Genes (299):
AAAS, ABCB9, AC004980.9, AC009963.3, AC024560.3, AC156455.2, ACBD4, ACOT11, ACTL11P, AKIP1, AKR1B15, AL023806.1, AL049758.2, AMHR2, AMT, AMY1B, ANAPC15, AP006285.1, AP006285.2, AP1B1P1, AP1G2, APOBEC3C, APOL4, APTX, ARHGAP25,
ARHGDIB, ARHGEF39, ARL2, ASB3, ASCC1, ATF7IP, ATF7IP2, ATP5PDP1, ATXN7L2, BANF1, BCAS4, BCKDHA, BCRP7, BRD3, BRD8, BRME1, C12orf43, C12orf60, C16orf54, C1orf167, C2orf68, C2orf81, C4orf36, CAPN11, CASP2,
CATSPERB, CATSPERG, CCDC12, CCDC122, CCDC125, CCDC142, CD74, CDKAL1, CEACAM4, CEP89, CFAP69, CFAP92, CHST12, CLN3, CLPP, CNOT10, COQ5, COQ8B, COX4I1P2, CPNE1, CRYBB2P1, CSTPP1, CTC-281F24.3, CTD-2022H16.3, CTD-2331H12.8,
CTD-2554C21.2, CTD-2583A14.1, CTD-3092A11.1, CTSLP2, CYB5R5, CYTL1, DARS2, DCAKD, DDX5, DNTTIP2, DRC8, DRC9, EBLN1, EEF1A1P15, EEF1GP3, EFCAB3, EFCAB6, EIF4A1P4, EIF4A1P9, ELMOD3, ENDOV, EPS15P1, ETFA, EXOC3L2, EXOSC10,
F2RL3, FAM227B, FAM30B, FAM30C, FANCF, FASTKD4, FBXO15, FLAD1, FRG1FP, FRG1HP, GAB3, GATA1, GCSAML, GRM6, GYG2P1, H3-3B, HAUS8, HCAR1, HDDC3, HEMK2, HINFP, HMG20A, HMGB1P16, HNRNPA3P8, HNRNPH2,
HSP90AB4P, HSPE1P10, HTN1, IFI27L1, IGFL4, IMP4, ING3, INO80C, INSL6, IQCC, KAT14, KCTD19, KHDC1, KIAA2012, KLHL26, KRT18P41, LA16C-360H6.2, LHFPL5, LINC02693, LINC02898, LKAAEAR1, MAGED2, MED12L, MED16, MED17,
MFNG, MIX23P3, MPLKIP, MPP4, MRPS17P1, MRPS31, MRPS31P5, MRRFP1, MTFMT, MTRFR, MYCBPAP, MYO15A, NARF, NCOR1, NFE2, NPAP1, OLA1P3, OPRM1, ORAI2, P2RX5-TAX1BP3, PAAF1, PATE4, PCDHGA8, PCIF1, PGDP1,
PHACTR4, PIAS1, PIGH, PIGM, PKD1L2, POGLUT1, POLM, POLN, POLR1H, POLR3GL, PPIE, PRDM10, PRKD1, PRMT5, PRORY, PRR19, PRR3, PSMC1P1, PTGES3L, PUF60, RANBP6, RBM4, RBM48, RDH16, REDIC1,
RHBG, RIPPLY3, RNF34, RNPS1, RNPS1P1, RP1-274L7.4, RP1-27O5.3, RP1-76C18.1, RP11-114F3.5, RP11-17M15.2, RP11-307A17.2, RP11-308D16.2, RP11-369K16.1, RP11-455G16.1, RP11-474L23.3, RP11-52B19.10, RP11-599B13.6, RP11-74M13.4, RP11-754I20.3, RP11-77H9.1, RP1L1, RP3-336K20__B.2, RP3-449O17.1, RP3-468K18.5, RP5-1000K24.2,
RPL3P2, RPS4XP18, RPUSD3, RRN3P1, RRP7BP, SAMTOR, SAXO5, SETMAR, SIGLEC15, SLAMF6, SLC14A2, SLC22A25, SLC25A35, SLC25A45, SLC26A8, SLC39A3, SNRNP40, SP140L, SPATA6L, SPCS2P4, SPDYE21, SPRYD4, SRSF5, STAG3L1, STAG3L2,
STAG3L3, STPG1, STRC, STYXL1, TBC1D3E, TBCB, TDG, TERB2, THAP6, TLR3, TMEM213, TMEM256P2, TPH2, TPRXL, TRIM73, TRMT10B, TRNT1, U2AF1L4, UQCRFS1P1, USP10, USP11, USP20, USP21, USPL1, WDR18,
WDR70, WDR73, WTIP, ZC3H11D, ZC3H7A, ZC3HAV1, ZDHHC8BP, ZFP57, ZNF101, ZNF274, ZNF284, ZNF329, ZNF333, ZNF420, ZNF426, ZNF432, ZNF471, ZNF563, ZNF670-ZNF695, ZNF691, ZNF701, ZNF714, ZNF814, ZNF891
